Veins, Lung
Homo sapiens, singleCellBase

Papers: An Integrated Gene Expression Landscape Profiling Approach to Identify Lung Tumor Endothelial cells Heterogeneity and Angiogenic Candidates
Tissue: Lung

Markers, PMID 31935371 (1):
ACKR1
